# CCSER2

Organism: Homo sapiens
Source: miEAA, miRTarBase mature

microRNAs (86):
hsa-miR-106b-5p hsa-miR-1247-3p hsa-miR-1252-3p hsa-miR-132-3p hsa-miR-138-2-3p hsa-miR-149-3p hsa-miR-17-5p hsa-miR-1827 hsa-miR-1910-3p hsa-miR-19a-3p hsa-miR-19b-3p hsa-miR-20a-5p hsa-miR-20b-5p hsa-miR-223-5p hsa-miR-224-3p hsa-miR-25-3p hsa-miR-26b-5p hsa-miR-298 hsa-miR-3145-5p hsa-miR-3160-5p hsa-miR-3175 hsa-miR-32-5p hsa-miR-335-5p hsa-miR-3606-3p hsa-miR-3614-5p
hsa-miR-363-3p hsa-miR-3662 hsa-miR-367-3p hsa-miR-3672 hsa-miR-371a-5p hsa-miR-371b-5p hsa-miR-372-5p hsa-miR-373-5p hsa-miR-4267 hsa-miR-4293 hsa-miR-4433a-3p hsa-miR-4482-3p hsa-miR-4537 hsa-miR-455-3p hsa-miR-4633-5p hsa-miR-4662a-3p hsa-miR-4680-5p hsa-miR-4698 hsa-miR-4716-3p hsa-miR-4719 hsa-miR-4723-5p hsa-miR-4728-5p hsa-miR-4761-5p hsa-miR-4786-5p hsa-miR-495-5p
hsa-miR-508-5p hsa-miR-511-3p hsa-miR-513a-3p hsa-miR-513c-3p hsa-miR-513c-5p hsa-miR-514b-5p hsa-miR-5186 hsa-miR-519d-3p hsa-miR-522-3p hsa-miR-532-5p hsa-miR-548c-3p hsa-miR-552-5p hsa-miR-5698 hsa-miR-616-5p hsa-miR-624-3p hsa-miR-6499-3p hsa-miR-6500-3p hsa-miR-6511a-5p hsa-miR-6516-5p hsa-miR-656-3p hsa-miR-676-5p hsa-miR-6785-5p hsa-miR-6794-5p hsa-miR-6849-3p hsa-miR-6864-3p
hsa-miR-6867-5p hsa-miR-6870-5p hsa-miR-6878-5p hsa-miR-6883-5p hsa-miR-7111-5p hsa-miR-766-3p hsa-miR-8063 hsa-miR-873-3p hsa-miR-92a-3p hsa-miR-92b-3p hsa-miR-93-5p
